# NANOGNB (NANOG neighbor homeobox)

Organism: Homo sapiens
Source: ChEA3 tissue library, ovary
Content: genes co-expressed with the factor in samples of this tissue

Co-expressed genes (300):
GOLGA6L2 KRTAP10-9 KRT126P OR51A9P KRT33A TRH THEMIS3P MYOM1 SNRPCP11 MTHFR RPL36AP53 HRCT1 POU3F4 RP5-967N21.2 DUX4L31 RPS17P14 SOD1P1 CARMIL3 NRADDP AC002127.2 KRT84 ZSCAN23 TUB AC008074.5 RPL5P33
SLC22A13 OR7E55P NVL CCDC62 DEFA4 KCNC3 SLC35G6 CTC-441N14.4 SNCAIP C3orf80 UNC13A PYDC1 FAM32BP POLK RNF11P2 MSTO1 RP11-107P7.6 DSP RP11-384B12.3 SSX2B DPF1 ZIC5 FCF1P5 HPS3 PAOX
SLC35E1 KB-1125A3.10 MXRA5 AGBL1 ARHGAP33 TEX38 SLC36A2 CCDC107 RP11-443F16.1 NKPD1 RPL3P5 HMGA1P1 SUMO2P13 GLE1 GSTT2B MARK4 RP11-644F5.10 CCIN SALL1P1 CTB-1I21.2 ZRANB3 CLEC18C RP11-345F18.1 UCKL1 KIRREL2
SACK1D RP13-347D8.1 MYO16 GRAP2 GRIA4 PCDHB7 SSTR3 RP11-155N3.4 MMS22L JPH3 EMILIN1 C16orf54 CCDC33 PRKD3 RASL10B NDUFB10P2 HIPK4 STAG3L2 MEGF11 CHMP1B RANBP3 RSPO3 RPSAP57 CCDC57 OR2W3
INTS6L CYP21A2 PPP1R13L RPL29P28 SPTBN4 MRPL22P1 SNX29 CTD-2619J13.1 ISLR2 EFHC1 DISP2 ADGRA1 POM121L8P U82695.9 PROCA1 RPL18AP7 ZNF334 RBM10 ARK2C TASOR FAM236A HGH1 RP5-934G17.6 CSPG4P3Y ALG1L9P
RP11-115A14.1 CSPG4P4Y RP11-263K19.8 FBLL1 KRTAP10-10 RASGRF1 FOXO6 FOXD4L6 RBPJL AP002414.1 FIMP1 RP1 OAS3 TFEB CHRNB2 CTD-2017C7.3 EEF1A1P39 RP11-259P15.3 RP11-259G18.3 C2CD3 TSPAN17 FANCD2OS RP4-796I17.5 TTC34 GOLGA6L1
SYNJ2 SCN8A TEX14BP SUSD1 HCN3 BUB1B-PAK6 RP11-368N21.1 GREM2 HSPA1B AMZ1 MKI67 RP11-565P22.6 FAM185A OLFM1 LYPLA2P1 RP4-742C19.12 NUAK1 AC026150.6 FMR1 AC006386.1 AC012005.1 CDH7 RP11-309L24.4 CPSF1 KANK3
MTCL3 TMEM191A WT1 PRR29 TRA2B CHST9 TPST2P1 GIGYF2 MYLK2 ADAMTS12 MAP2K5 PCDHA13 NKD1 SOWAHD MADCAM1 MAGIX CH507-9B2.9 LMTK3 CDC20P1 TUBD1 MYBPH ADAM1A ANKRD20A18P SYTL4 AGAP10P
FGF9 CFAP70 ST6GAL2 XXBAC-B444P24.10 GNAO1 ATP6V0CP1 PCDHGC5 RP11-474L23.3 LY6G6E MAP3K9 RPL27AP8 CHRM4 PGCKA1 CDIP1 TUBBP2 MS4A2 NHERF4 LRRC3 DMTF1 VAMP4 PYGM RPL36AL AGAP14P COL11A2 RP11-1396O13.2
RP11-277J24.1 RP11-6K23.1 SAP130 RP1-292B18.1 CTD-3105H18.14 PCDHGB1 GPIHBP1 RPL4P6 KIF24 RP11-126O22.7 AC083873.4 APBB2 SPECC1 RP11-305F5.2 IGSF9B CPPED1 TTC7B RP11-25D10.2 PRUNE2 CELSR3 LIME1 EXTL1 ENPP7P1 ZFP64 DNAJC14
RP11-115L11.1 DUOXA1 MMP23B MGAT5B RAB36 SEZ6L ARHGEF9 VDR CREB3L1 KCNK3 FGD5 SOCS7 RP11-317F20.2 GTF2H2 NKAIN3 IL10RA DNASE1L1 SLC39A4 YJEFN3 CPSF4 P2RX5-TAX1BP3 SDHCP3 UGT1A7 H2AC15 RP11-693N9.2
ADAD2 ORC1 ZBED8 PPM1N RP11-524L6.2 TRIM9 QARS CTD-2270N23.1 RP11-428G5.7 CCDC171 CDH8 PLAAT5 RPL23AP83 PHB1P13 AL136097.1 ZKSCAN7 PROB1 TYRO3 THAP12 SETD2 RP11-454P7.3 LCN10 RP13-228J13.6 RUNX1 PCDHA3
